Organism: Mus musculus
Source: MSigDB 2026.2.Mm, Mammalian Phenotype Ontology

Members (30):
Ackr3, Actn2, Adam17, Adam19, Adamts19, Cyp26b1, Efna1, Efnb2, Egfr, Egr2, Fgfrl1, Foxc1, Galnt1, Gata4, Gja1, Hbegf, Hey2, Idua, Klf3, Kras, Nkx2-5, Notch1, Ntf3, Plce1, Rbpj,
Sos1, Tgfb2, Tnf, Vgll4, Zfpm2

Gene list: MP_THICK_SEMILUNAR_VALVE
an increase in the ratio of a semilunar valve wall thickness to its corresponding arterial wall thickness
Exact source: MP:0031584
